Organism: Rattus norvegicus
Source: miEAA, GO Annotations indirect mature

microRNAs (2):
rno-miR-181a-5p, rno-miR-132-3p

microRNA set: epigenetic regulation of gene expression (GO:0040029)
